Phenotype: digestive tract mesoderm development
Species: Danio rerio
Database: ZFIN single-gene phenotypes, by affected structure or process
Description: The process whose specific outcome is the progression of the digestive tract mesoderm over time, from its formation to the mature structure. The digestive tract mesoderm is portion of the middle layer of the three primary germ layers of the embryo which will go on to form part of the digestive tract of the organism.
Identifier: GO:0007502
Parent terms: is a tissue development; is a animal gross anatomical part developmental process; part of mesoderm development; part of digestive tract development
Aspect: biological process

Genes whose perturbation gives this phenotype (1):
- apc (APC regulator of WNT signaling pathway): (disrupted) apc<hu745/hu745> ZDB-PUB-101004-15
